Relations of Saccharomyces cerevisiae PLP2 in curated interaction databases, through Pathway Commons

PLP2 interacts with CCT2 (IntAct/BioGRID) [PMID 16429126, 21701561]; CCT3 (IntAct/BioGRID) [PMID 16429126, 18511909, 21701561]; CCT4 (IntAct/BioGRID) [PMID 16429126, 21701561]; CCT5 (IntAct) [PMID 16429126, 21701561]; CCT6 (IntAct/BioGRID) [PMID 16429126, 21701561]; CCT7 (IntAct/BioGRID) [PMID 16429126, 21701561]; CCT8 (IntAct/BioGRID) [PMID 16429126, 21701561]; HGH1 (IntAct) [PMID 16429126]; NAB2 (BioGRID) [PMID 19840948]; SLF1 (BioGRID) [PMID 22271760]; SSA2 (IntAct) [PMID 19536198]; TCP1 (IntAct) [PMID 21701561].